# phosphatidylcholine binding

Organism: Caenorhabditis elegans
Source: Gene Ontology annotations
Aspect: molecular function
Evidence codes: IBA biological aspect of ancestor

Binding to a phosphatidylcholine, a glycophospholipid in which a phosphatidyl group is esterified to the hydroxyl group of choline.

Genes annotated directly: enables, IBA (6):
esyt-2, Y54F10AR.1, pcyt-1, Y71G12B.17, Y18H1A.11, pitp-1

Identifier: GO:0031210
Parent terms: is a phospholipid binding; is a cation binding; is a quaternary ammonium group binding
